# GO0050878 regulation of body fluid levels

Organism: Mus musculus
Source: miEAA, miRWalk GO mature

microRNAs (6):
- mmu-miR-125b-5p
- mmu-miR-15a-5p
- mmu-miR-17-5p
- mmu-miR-19b-3p
- mmu-miR-301b-3p
- mmu-miR-324-3p
